microRNA set: water transport (GO:0006833)
Species: Homo sapiens
Database: miEAA, GO Annotations indirect mature

microRNAs (151):
hsa-miR-4641, hsa-miR-98-5p, hsa-miR-623, hsa-miR-1827, hsa-miR-514a-3p, hsa-miR-4789-3p, hsa-miR-6808-5p, hsa-miR-6742-3p, hsa-miR-548az-5p, hsa-let-7d-5p, hsa-miR-6875-5p, hsa-miR-1249-5p, hsa-miR-29b-3p, hsa-miR-4695-5p, hsa-miR-6720-5p, hsa-miR-877-5p, hsa-miR-890, hsa-miR-3689b-3p, hsa-miR-30c-1-3p, hsa-miR-4433a-3p, hsa-miR-30b-3p, hsa-miR-6799-5p, hsa-miR-665, hsa-miR-219b-3p, hsa-miR-548y,
hsa-miR-30c-2-3p, hsa-miR-188-5p, hsa-miR-3689c, hsa-miR-548h-5p, hsa-miR-4734, hsa-miR-548ay-5p, hsa-miR-370-3p, hsa-miR-3126-5p, hsa-miR-889-3p, hsa-miR-3178, hsa-miR-1273h-5p, hsa-miR-548ae-5p, hsa-miR-3916, hsa-miR-4779, hsa-miR-559, hsa-let-7f-5p, hsa-miR-874-3p, hsa-miR-887-5p, hsa-miR-4478, hsa-miR-6866-3p, hsa-miR-1236-3p, hsa-miR-766-3p, hsa-miR-4722-5p, hsa-miR-6882-3p, hsa-miR-3163,
hsa-miR-4728-5p, hsa-miR-3140-3p, hsa-miR-6731-5p, hsa-miR-320a-3p, hsa-miR-7977, hsa-miR-512-5p, hsa-miR-335-5p, hsa-miR-548a-5p, hsa-miR-6516-5p, hsa-miR-510-5p, hsa-miR-548i, hsa-miR-548bb-5p, hsa-miR-3689a-3p, hsa-miR-6512-3p, hsa-miR-548aq-5p, hsa-miR-4537, hsa-miR-4252, hsa-miR-302f, hsa-miR-548w, hsa-miR-455-3p, hsa-let-7b-5p, hsa-miR-4500, hsa-miR-485-5p, hsa-miR-185-5p, hsa-miR-6746-5p,
hsa-miR-4479, hsa-miR-615-3p, hsa-miR-6893-3p, hsa-miR-548au-5p, hsa-miR-548d-5p, hsa-miR-1277-5p, hsa-miR-3927-3p, hsa-miR-363-3p, hsa-miR-548c-5p, hsa-miR-4458, hsa-miR-6797-5p, hsa-miR-6809-3p, hsa-miR-653-5p, hsa-miR-548ap-5p, hsa-miR-6840-3p, hsa-miR-508-5p, hsa-let-7e-5p, hsa-miR-489-3p, hsa-miR-6883-5p, hsa-miR-7703, hsa-miR-7160-5p, hsa-miR-548b-5p, hsa-miR-6859-5p, hsa-miR-548ar-5p, hsa-miR-4768-3p,
hsa-miR-3913-3p, hsa-miR-8085, hsa-miR-6831-5p, hsa-miR-6499-3p, hsa-miR-8485, hsa-miR-4643, hsa-let-7a-5p, hsa-miR-548ab, hsa-miR-6086, hsa-miR-6788-5p, hsa-let-7i-5p, hsa-miR-548am-5p, hsa-miR-5690, hsa-miR-548ad-5p, hsa-miR-6780a-5p, hsa-miR-548n, hsa-miR-377-5p, hsa-miR-940, hsa-miR-5694, hsa-let-7g-5p, hsa-miR-6869-5p, hsa-miR-3125, hsa-miR-6785-5p, hsa-miR-7106-5p, hsa-miR-6780b-3p,
hsa-miR-3929, hsa-miR-149-3p, hsa-miR-548t-5p, hsa-miR-548o-5p, hsa-miR-6515-3p, hsa-miR-6849-3p, hsa-miR-6861-5p, hsa-let-7c-5p, hsa-miR-548ak, hsa-miR-6779-5p, hsa-miR-4793-3p, hsa-miR-3159, hsa-miR-555, hsa-miR-4780, hsa-miR-661, hsa-miR-548j-5p, hsa-miR-514b-3p, hsa-miR-4649-3p, hsa-miR-6884-5p, hsa-miR-194-5p, hsa-miR-3664-3p, hsa-miR-548as-5p, hsa-miR-4451, hsa-miR-4753-3p, hsa-miR-6893-5p,
hsa-miR-375-3p
